GO term: cytokine binding
Species: Rattus norvegicus
Database: Gene Ontology annotations
Description: Binding to a cytokine, any of a group of proteins that function to control the survival, growth and differentiation of tissues and cells, and which have autocrine and paracrine activity.
Identifier: GO:0019955
Parent terms: is a protein binding
Child terms with annotated genes: interleukin-33 binding (1); chemokine binding (33); interferon binding (3); interleukin-1 binding (7); interleukin-10 binding (1); interleukin-11 binding (4); interleukin-12 binding (2); interleukin-17 binding (1); interleukin-2 binding (3); interleukin-3 binding (1); interleukin-6 binding (2); interleukin-9 binding (1); macrophage migration inhibitory factor binding (2); BMP binding (21); interleukin-18 binding (3); interleukin-16 binding (1); interleukin-20 binding (3); interleukin-22 binding (1); interleukin-23 binding (2); tumor necrosis factor binding (8); transforming growth factor beta binding (27); granulocyte colony-stimulating factor binding (2); ciliary neurotrophic factor binding (1); high mobility group box 1 binding (1)
Aspect: molecular function
Evidence codes: IBA biological aspect of ancestor; IEA electronic annotation; IMP mutant phenotype; IPI physical interaction; ISO sequence orthology; ISS sequence or structural similarity

Genes annotated directly (14):
- Cntfr (ciliary neurotrophic factor receptor): enables, IPI with Cntf PMID:1648265; ISO
- Crlf1 (cytokine receptor-like factor 1): enables, IBA; IEA; ISO
- Il12rb1 (interleukin 12 receptor subunit beta 1): contributes to, IEA; ISO | enables, IBA
- Osmr (oncostatin M receptor): enables, IBA; ISO
- Csf1r (colony stimulating factor 1 receptor): enables, IEA; ISS; ISO
- Csf3r (colony stimulating factor 3 receptor): enables, IEA
- Tnfrsf11a (TNF receptor superfamily member 11A): enables, IBA; IEA; ISO
- Cxcr4 (C-X-C motif chemokine receptor 4): enables, IEA
- Cd74 (CD74 molecule): contributes to, ISS; ISO | enables, ISO
- Park7 (Parkinsonism associated deglycase): enables, ISS; ISO
- Ifngr1 (interferon gamma receptor 1): enables, IEA
- Il31ra (interleukin 31 receptor A): enables, IBA; IEA; ISO
- Lifr (LIF receptor subunit alpha): enables, IMP PMID:14638908; IBA
- Cd44 (CD44 molecule): contributes to, ISO

Genes annotated directly: enables, ISO (9):
Pou5f1, Ifnar2, Tnfrsf14, Casp1, Adam17, Gbp1, Ccr2, Ifnar1, Kdr

Genes annotated directly: enables, IEA; ISO (5):
Fzd4, Kit, Bgn, Elane, Il17f

Genes annotated directly: enables, IBA (8):
- Il12rb2 (interleukin 12 receptor subunit beta 2)
- Ghr (growth hormone receptor)
- Il6st (interleukin 6 cytokine family signal transducer)
- Il3ra (interleukin 3 receptor subunit alpha)
- Lepr (leptin receptor)
- Prlr (prolactin receptor)
- Il23r (interleukin 23 receptor)
- Il13ra2 (interleukin 13 receptor subunit alpha 2)

Further genes annotated to more specific terms (108):
A2m, Ackr1, Ackr2, Ackr3, Ackr4, Ackr5, Acvr1, Acvrl1, Ager, Agrn, Bmpr1a, Bmpr1b, Bmpr2, Ccr1, Ccr10, Ccr1l1, Ccr3, Ccr5, Ccr6, Ccr7, Ccr8, Ccr9, Ccrl2, Cd36, Cd36l1,
Cd4, Cer1, Chrd, Chrdl1, Chrdl2, Comp, Cops5, Csf2ra, Cx3cr1, Cxcr1, Cxcr2, Cxcr3, Cxcr5, Cxcr6, Eng, Fgf2, Gdf5, Grem1, Grem2, Hax1, Hjv, Hmgb1, Hyal2, Il10ra, Il11ra1,
Il12a, Il12b, Il18bp, Il18r1, Il18rap, Il1r1, Il1r2, Il1rap, Il1rl1, Il1rn, Il20ra, Il20rb, Il22ra1, Il22ra2, Il2ra, Il2rb, Il2rg, Il6r, Il9r, Itga4, Itgav, Itgb1, Itgb3, Klhl20, LOC134486712,
Lrrc32, Ltb, Ltbp1, Ltbp3, Ltbp4, Mmp8, Nbl1, Nrros, Pdpn, Plp2, Scube3, Sost, Sostdc1, Tcap, Tgfb3, Tgfbr1, Tgfbr2, Tgfbr3, Tgfbr3l, Thbs1, Tmc8, Tnfrsf1a, Tnfrsf1b, Traf2, Trim16,
Tsku, Ttc27, Twsg1, Ucma, Vasn, Wfikkn1, Wfikkn2, Zfp36
